Organism: Homo sapiens
Source: Harmonizome dataset GO Molecular Function Annotations 2015
Set type: molecular function

Genes (10):
ATAD1, FIGN, FIGNL1, KATNA1, KATNAL1, KATNAL2, KATNB1, SPAST, VPS4A, VPS4B

Gene set: microtubule-severing atpase activity
Catalysis of the reaction: ATP + H2O = ADP + phosphate. Catalysis of the severing of a microtubule at a specific spot along its length, coupled to the hydrolysis of ATP. (Gene Ontology, GO_0008568)
Link: http://amigo.geneontology.org/amigo/term/GO:0008568
